Organism: Homo sapiens
Source: DSigDB
Evidence: text mining of abstracts

Genes named with it (115):
- HMMR (hyaluronan mediated motility receptor): PMID 22201835, 22095138, 24892741, 24966934, 24966934, 20479558
- CD7 (CD7 molecule): PMID 20346821, 23817087, 20962267, 21835473, 23990681, 23914062
- CASP3 (caspase 3): PMID 21137294, 22992933, 22906152, 21729326, 22450230, 21310909
- STAB2 (stabilin 2): PMID 23530033, 22400115, 20466649, 20466649, 24247245, 22105014
- OPTN (optineurin): PMID 23765666, 20658512, 20658512, 23507865, 23507865, 22922740
- AWAT2 (acyl-CoA wax alcohol acyltransferase 2): PMID 23706648, 24886452, 19900184, 22073246, 21417692, 22332813
- CD68 (CD68 molecule): PMID 20118845, 23831750, 20036381, 19878119, 20531347, 22825912
- PRG4 (proteoglycan 4): PMID 23722645, 23722645, 21872669, 21872669, 22605527, 22605527
- EPHB2 (EPH receptor B2): PMID 24324260, 22014458, 22842766, 23589287, 24469446, 24091662
- ADAMTS2 (ADAM metallopeptidase with thrombospondin type 1 motif 2): PMID 21874295, 21905012, 23438438, 22738056, 21225593, 20217136
- ALB (albumin): PMID 22336999, 22820069, 20307960, 24967184, 24469228, 20619792
- EGFR (epidermal growth factor receptor): PMID 20009574, 21520325, 24719328, 21356346, 21607288, 21308480
- CXXC1 (CXXC finger protein 1): PMID 21083830, 20303742, 21518860, 24919189, 23962090, 23991032
- PRSS3 (serine protease 3): PMID 20417298, 22922154, 22454140, 24222300, 24906923, 21225593
- PPARG (peroxisome proliferator activated receptor gamma): PMID 19913615, 22084445, 21228375, 22045100, 22105014, 23597203
- MMP1 (matrix metallopeptidase 1): PMID 19937643, 20661146, 22117110, 22734649, 22734649, 22722918
- IL6 (interleukin 6): PMID 20026488, 23672714, 21769675, 23285075, 20886647, 24967246
- HAS1 (hyaluronan synthase 1): PMID 22184056, 22745284, 22225684, 23129777, 21872361, 21872361
- SRPX (sushi repeat containing protein X-linked): PMID 23999154, 20584105, 23597636, 20732394, 23665579
- CDH2 (cadherin 2): PMID 20385825, 22472355, 23562051, 24120037, 23314337, 21864707
- BSG (basigin (Ok blood group)): PMID 21518083, 20483678, 20370680, 20370680, 20370680, 22117110
- IGFBP1 (insulin like growth factor binding protein 1): PMID 20003846, 21055904, 21055904, 21890189, 21890189, 24821101
- MMP13 (matrix metallopeptidase 13): PMID 22156363, 22156363, 20886647, 24942858, 23433227, 23224053
- CD53 (CD53 molecule): PMID 23598979, 19200980, 20962267, 21209591, 22195236, 23855374
- MMP2 (matrix metallopeptidase 2): PMID 19932571, 19937643, 21702719, 21084803, 21627988, 21762982
- TSHR (thyroid stimulating hormone receptor): PMID 24302624, 23482611, 24821101, 24758182, 21730841, 22238384
- TRAPPC9 (trafficking protein particle complex subunit 9): PMID 21381785, 22217804, 21254389, 23933523, 19951730, 21257613
- KRT34 (keratin 34): PMID 21329678, 22740084, 21111028, 23086746, 23327092
- MTR (5-methyltetrahydrofolate-homocysteine methyltransferase): PMID 23541930, 20534434, 21443876, 23365098, 22865853, 23333375
- ICAM1 (intercellular adhesion molecule 1): PMID 21641309, 19914206, 23541930, 22156363, 22156363, 24985574
- GFAP (glial fibrillary acidic protein): PMID 23391595, 23981810, 22072917, 19878119, 20861924, 22899456
- IL18 (interleukin 18): PMID 23152294, 23010656, 23240585, 23097357, 22278935, 20713153
- SMAD2 (SMAD family member 2): PMID 21780244, 21520325, 23562051, 20093489, 23602877, 23123404
- INS (insulin): PMID 20043960, 19951730, 22014458, 23349492, 20531347, 24305263
- TNR (tenascin R): PMID 24269935, 23681169, 24625978, 24625978, 23597636, 20732394
- MSC (musculin): PMID 22475350, 23562051, 21092414, 24406795, 21762982
- CSPG4 (chondroitin sulfate proteoglycan 4): PMID 22297263, 21378279, 21862278, 23184542, 23074968, 21684248
- ATP8A2 (ATPase phospholipid transporting 8A2): PMID 22701748, 21228273, 23978416, 24134926, 24124770
- BRD2 (bromodomain containing 2): PMID 22115521, 24305395, 22513305, 22032857, 23375200, 24906923
- BCL2 (BCL2 apoptosis regulator): PMID 21137294, 21310909, 20556578, 25102054, 23746875, 24606718
- RHO (rhodopsin): PMID 20939794, 20847647, 19797207, 21750604, 22906152, 23680367
- ALOX5 (arachidonate 5-lipoxygenase): PMID 23517721, 23517721, 24295787, 24295787, 24366870
- TNF (tumor necrosis factor): PMID 24213015, 21403830, 22865740, 19886962, 19886962, 19569218
- PSMA1 (proteasome 20S subunit alpha 1): PMID 20463016, 20100602, 22351758, 21239672, 20642475
- IL27 (interleukin 27): PMID 23283732, 19908966, 20705635, 20705635, 20705635, 20591689
- SLC22A3 (solute carrier family 22 member 3): PMID 24101862, 23873182, 21607288, 20861924, 23342552, 24145190
- CDT1 (chromatin licensing and DNA replication factor 1): PMID 20171717, 20060827, 21518320, 21518320, 22935680, 22935680
- MAPK3 (mitogen-activated protein kinase 3): PMID 20688428, 23562051, 21947782, 23530033, 20159036, 24019927
- VCAN (versican): PMID 20435253, 20592310, 20026669, 24444773, 21541039, 24677718
- ABCC5 (ATP binding cassette subfamily C member 5): PMID 20616615, 22701748, 21882224, 22126696, 20060827, 23914062
- NELFCD (negative elongation factor complex member C/D): PMID 20228832, 20484920, 20299009, 21711341, 20591689
- HAPLN1 (hyaluronan and proteoglycan link protein 1): PMID 23074968, 20584105, 24759181, 23681169, 24533114, 20732394
- ACKR5 (atypical chemokine receptor 5): PMID 24339308, 22493503, 21310909, 22953728, 24854853, 22438231
- CD4 (CD4 molecule): PMID 23117883, 20417561, 23302907, 20705635, 20591689
- PAGR1 (PAXIP1 associated glutamate rich protein 1): PMID 23315448, 21126737, 20732394, 22738056, 21715327, 20600162
- HYAL2 (hyaluronidase 2): PMID 23783513, 19647381, 23172227, 19569218, 21743962, 21752603
- PTGS1 (prostaglandin-endoperoxide synthase 1): PMID 22953728, 20208419, 25102054, 21842276, 23889808, 24366870
- ISYNA1 (inositol-3-phosphate synthase 1): PMID 21189993, 20552237, 19879319, 23283732, 21679445, 22502642
- HABP2 (hyaluronan binding protein 2): PMID 21752603, 20869532, 20042707, 20042707, 20558613
- MMP9 (matrix metallopeptidase 9): PMID 19932571, 21904555, 21792961, 22372604, 24725816, 20151251
- DDR2 (discoidin domain receptor tyrosine kinase 2): PMID 20026054, 24197137, 20097747, 20303742, 23375200, 25081536
- VCAM1 (vascular cell adhesion molecule 1): PMID 21144825, 21144825, 24739387, 24719328, 24719328, 22671924
- ABCA1 (ATP binding cassette subfamily A member 1): PMID 23440385, 23589287, 24069351, 22948158, 22825838, 23889808
- TNC (tenascin C): PMID 24339846, 21898855, 24813154, 24813154, 21512158, 20515782
- BCAN (brevican): PMID 22126211, 23681169, 24625978, 20732394, 24220035, 23428622
- SDC1 (syndecan 1): PMID 24528648, 24727235, 25020595, 21769675, 23085635, 23991032
- VIM (vimentin): PMID 24567264, 22126696, 23981810, 20159036, 24651463, 23914062
- NLK (nemo like kinase): PMID 21185747, 21740893, 24920507, 24762401, 20536360, 23962090
- RASGRF1 (Ras protein specific guanine nucleotide releasing factor 1): PMID 24324260, 20827501, 21792961, 20097747, 22472472, 20200161
- IRF6 (interferon regulatory factor 6): PMID 21037098, 24778442, 24967246, 21217012, 21638126, 20208419
- TNFAIP6 (TNF alpha induced protein 6): PMID 21596748, 24213015, 24677718, 22922154, 23129777, 24005673
- EMCN (endomucin): PMID 22982215, 22019600, 23669495, 23669495, 24486606
- MMRN1 (multimerin 1): PMID 23999154, 23602877, 21518860, 19802835, 24533114, 20053441
- HAS2 (hyaluronan synthase 2): PMID 23295082, 24513306, 22184056, 23594483, 23594483, 25081531
- ROCK1 (Rho associated coiled-coil containing protein kinase 1): PMID 19886734, 23048036, 20151280, 20042707, 20456912, 24491910
- DCN (decorin): PMID 23999154, 22990618, 21185747, 21829593, 24920507, 20536360
- AMBP (alpha-1-microglobulin/bikunin precursor): PMID 20463016, 23801333, 22821669, 20100602, 22528482, 22351758
- TACR2 (tachykinin receptor 2): PMID 23482611, 20954819, 24091662, 22438231, 24614402, 20384487
- SPAM1 (sperm adhesion molecule 1): PMID 25081525, 22493350, 20442708, 20586096, 20586096, 23017666
- IL1B (interleukin 1 beta): PMID 19569218, 19717812, 20014439, 20065770, 20099033, 19879319
- FGF13 (fibroblast growth factor 13): PMID 21418923, 21200430, 21619930, 23264596, 23264596, 22014458
- HAS3 (hyaluronan synthase 3): PMID 24206073, 21850020, 21575480, 21453239, 19886962, 21743962
- ING2 (inhibitor of growth family member 2): PMID 24016853, 25061661, 25061661, 25061661, 21627988, 21627988
- TLR4 (toll like receptor 4): PMID 21098223, 22761444, 24487587, 24363762, 20357263, 22372604
- CBL (Cbl proto-oncogene): PMID 21443876, 22024046, 23991211, 21454487, 22840054, 22825912
- CD44 (CD44 molecule (IN blood group)): PMID 20462498, 22460826, 25081534, 24157443, 20413624, 19593781
- NFKB2 (nuclear factor kappa B subunit 2): PMID 22450230, 19879319, 19879319, 22197458, 23298137, 23298137
- MPO (myeloperoxidase): PMID 23087790, 23509372, 23220380, 23684776, 23811111, 22484575
- NFKB1 (nuclear factor kappa B subunit 1): PMID 20007931, 21287834, 19874928, 20522558, 20208419, 20435021
- CD177 (CD177 molecule): PMID 20663884, 24135874, 21117172, 21482433, 21696190, 20044037
- COL9A2 (collagen type IX alpha 2 chain): PMID 20305824, 22298074, 20187133, 21261568, 21506100
- CXCL12 (C-X-C motif chemokine ligand 12): PMID 24612919, 22654110, 21605068, 24091662, 24091662, 24614402
- F9 (coagulation factor IX): PMID 24363762, 20042707, 22283425, 21098434, 20558727, 22621373
- CYREN (cell cycle regulator of NHEJ): PMID 24318515, 24983002, 23113529, 24270726, 22459192, 22842955
- DYM (dymeclin): PMID 21106574, 21417692, 23440385, 21768115, 21094702
- VEGFA (vascular endothelial growth factor A): PMID 23611597, 19890996, 20483678, 20097747, 22472472, 22045100
- ADAMTS5 (ADAM metallopeptidase with thrombospondin type 1 motif 5): PMID 21905012, 21418601, 21928430, 21225593, 20217136, 22721434
- MMP14 (matrix metallopeptidase 14): PMID 22922740, 21084803, 21084803, 21627988, 22621373, 22552741
- TAOK1 (TAO kinase 1): PMID 21815883, 21287834, 21627988, 24486437, 20067962
- TLR2 (toll like receptor 2): PMID 20534434, 20534434, 21443876, 22372604, 21248167, 24252748
- HBA1 (hemoglobin subunit alpha 1): PMID 24894153, 23782346, 23264333, 20861924, 22105014, 23172432
- CYLD (CYLD lysine 63 deubiquitinase): PMID 24750755, 21097410, 22981588, 20869532, 24665978, 21092414
- CCN2 (cellular communication network factor 2): PMID 19890996, 22461761, 24919189, 20053468, 24084631, 22454461
- LYVE1 (lymphatic vessel endothelial hyaluronan receptor 1): PMID 24573200, 23782346, 19887450, 23717428, 20470282, 23264596
- EGF (epidermal growth factor): PMID 24432740, 23933523, 22513305, 21087933, 22014458, 21429221
- MYD88 (MYD88 innate immune signal transduction adaptor): PMID 20534434, 21398522, 19879319, 22031535, 23721397, 20506365
- FN1 (fibronectin 1): PMID 21618406, 21851416, 23908589, 21673451, 21512158, 20203421
- RNASEH2A (ribonuclease H2 subunit A): PMID 21989944, 21989944, 23438438, 21239738, 20299009, 20706991
- COL1A2 (collagen type I alpha 2 chain): PMID 20820878, 20397200, 23962090, 23295467, 24192391, 22721434
- MMP3 (matrix metallopeptidase 3): PMID 20957732, 23285075, 20065770, 24220035, 19874928, 21679445
- SOX9 (SRY-box transcription factor 9): PMID 23702485, 19954841, 19878119, 23940040, 21762982, 22105014
- STAT3 (signal transducer and activator of transcription 3): PMID 24197137, 23684616, 22825838, 24847057, 24847057, 21115724
- POLD4 (DNA polymerase delta 4, accessory subunit): PMID 22156363, 21518860, 20552237, 20431059, 21855149, 23645665
- GLUD1 (glutamate dehydrogenase 1): PMID 22961854, 21292001, 24145036, 21502315, 21576248, 20717929
- IL10 (interleukin 10): PMID 22865740, 23845609, 20957732, 21769675, 23509372, 23684616

Compound: Healon
